Organism: Caenorhabditis elegans
Source: WormEnrichr library Anatomic Associations WormBase 2018
Set type: genes associated with an anatomical structure

Genes (102):
arr-1, arrd-17, arrd-4, asna-1, bra-1, C33A12.4, C39D10.5, cam-1, cank-26, ceh-13, clc-6, cng-2, cnx-1, dac-1, daf-22, daf-25, daf-28, daf-37, daf-38, dop-3, dpy-14, dyf-11, dyf-2, dyf-3, eat-4,
efn-2, egl-4, elpc-1, elpc-3, eri-6, eri-7, flp-13, flp-21, gcy-27, glp-1, gpa-14, gpa-15, hlh-29, ida-1, ift-81, ins-22, ins-5, ins-7, inx-18, inx-19, jbts-14, K07C11.10, kin-29, kvs-1, lite-1,
maph-9, mapk-15, mir-124, mks-5, mls-2, myrf-1, nlp-10, nlp-14, nlp-57, nlp-8, nphp-1, nphp-4, npr-22, npr-5, odr-4, odr-8, osm-3, osm-9, pdf-1, peli-1, pkc-2, pnc-1, R102.2, rgs-3, selt-1.1,
sgk-1, snet-1, snf-5, sod-5, sox-3, sra-9, srbc-64, srbc-66, srd-23, srg-41, tax-2, tax-6, tbb-4, trak-1, trpa-1, ttbk-3, ttbk-6, ttx-3, ttx-7, tub-1, tyra-3, unc-103, unc-36, wrk-1, Y55D5A.1,
zig-4, zig-5

Set: ASK(WBbt:0005668)
